# peptidyl-glutamic acid modification

Organism: Mus musculus
Source: miEAA, miRPathDB GO Biological process mature

microRNAs (4):
- mmu-miR-207
- mmu-miR-337-3p
- mmu-miR-344-3p
- mmu-miR-344c-3p
